Organism: Homo sapiens
Source: DGIdb

Targets (14):
- CYP2A6 (cytochrome P450 family 2 subfamily A member 6): PharmGKB
- TP53 (tumor protein p53): JAX-CKB
- ALK (ALK receptor tyrosine kinase): JAX-CKB
- ERCC2 (ERCC excision repair 2, TFIIH core complex helicase subunit): PharmGKB
- IL6 (interleukin 6): NCI
- ALDH1A1 (aldehyde dehydrogenase 1 family member A1): PharmGKB
- KLC3 (kinesin light chain 3): PharmGKB
- CYP2B6 (cytochrome P450 family 2 subfamily B member 6): PharmGKB
- MGMT (O-6-methylguanine-DNA methyltransferase): NCI
- NR1I2 (nuclear receptor subfamily 1 group I member 2): PharmGKB
- HSPA4 (heat shock protein family A (Hsp70) member 4): NCI
- TERC (telomerase RNA component): NCI
- DNMT1 (DNA methyltransferase 1): TEND, TdgClinicalTrial
- GSTP1 (glutathione S-transferase pi 1): NCI

Compound: IFOSFAMIDE
